Organism: Saccharomyces cerevisiae S288C
Source: Gene Ontology annotations
Aspect: molecular function
Evidence codes: IMP mutant phenotype

Genes annotated directly (1):
- NEW1 (New1p): enables, IMP PMID:31299085

Further genes annotated to more specific terms (6):
RSO55, PTH4, SUP45, SUP35, MRF1, RRF1

GO term: translation termination factor activity
Functions in the termination of translation.
Identifier: GO:0008079
Parent terms: is a translation factor activity
Child terms with annotated genes: translation release factor activity (6)
